Organism: Caenorhabditis elegans
Source: Gene Ontology annotations
Aspect: cellular component
Evidence codes: IDA direct assay; IEA electronic annotation

Genes annotated directly (8):
- dpl-1 (Transcription factor dpl-1): part of, IDA PMID:17075059
- efl-1 (E2F/DP family winged-helix DNA-binding domain-containing protein): part of, IDA PMID:17075059
- lin-35 (Retinoblastoma-like protein homolog lin-35): part of, IDA PMID:17075059
- lin-37 (uncharacterized protein): part of, IDA PMID:17075059
- lin-52 (Protein lin-52): part of, IDA PMID:17075059; IEA
- lin-53 (putative histone-binding protein lin-53): part of, IDA PMID:17075059
- lin-54 (CRC domain-containing protein;Protein lin-54): part of, IDA PMID:17075059
- lin-9 (Protein lin-9): part of, IDA PMID:17075059

GO term: DRM complex
A transcriptional repressor complex that contains the lin-9, lin-35, lin-37, lin-52, lin-53, lin-5is involved in 4-, dpl-1 and efl-1 proteins, and is involved in cell fate specification.
Identifier: GO:0070176
Synonyms: DP/Rb/MuvB
Parent terms: is a RNA polymerase II transcription repressor complex
